GO term: plastoquinol--plastocyanin reductase activity
Species: Arabidopsis thaliana
Database: Gene Ontology annotations
Description: Catalysis of the reaction: 2 H+[side 1] + 2 oxidized plastocyanin + plastoquinol-1 = 2 H+[side 2] + 2 reduced plastocyanin + plastoquinone. This reaction involves the concomitant transfer of 2 H+ ions across a membrane.
Identifier: GO:0009496
Parent terms: is a electron transfer activity; is a oxidoreduction-driven active transmembrane transporter activity; is a oxidoreductase activity, acting on diphenols and related substances as donors, with copper protein as acceptor
Aspect: molecular function
Evidence codes: IEA electronic annotation

Genes annotated directly (1):
- PETC (photosynthetic electron transfer C): enables, IEA
